# MP_ABNORMAL_AGGRESSION_TOWARDS_CONSPECIFIC

Organism: Mus musculus
Source: MSigDB 2026.2.Mm, Mammalian Phenotype Ontology

any anomaly in the level of domineering, assaultive posture and/or hostile physical action displayed toward another individual(s) of the same species

Members (78):
- Mag (myelin-associated glycoprotein)
- Gad2 (glutamic acid decarboxylase 2)
- Dlgap2 (DLG associated protein 2)
- Npy4r (neuropeptide Y receptor Y4)
- Fev (FEV transcription factor, ETS family member)
- Kirrel3 (kirre like nephrin family adhesion molecule 3)
- Camk2a (calcium/calmodulin-dependent protein kinase II alpha)
- Arhgap32 (Rho GTPase activating protein 32)
- Shank3 (SH3 and multiple ankyrin repeat domains 3)
- Zmym2 (zinc finger, MYM-type 2)
- Cacng8 (calcium channel, voltage-dependent, gamma subunit 8)
- Rgs4 (regulator of G-protein signaling 4)
- Apba2 (amyloid beta precursor protein binding family A member 2)
- Gabrb3 (GABRB3, gamma-aminobutyric acid type A receptor subunit beta 3)
- Pten (phosphatase and tensin homolog)
- Crtc1 (CREB regulated transcription coactivator 1)
- Grin1 (glutamate receptor, ionotropic, NMDA1 (zeta 1))
- Mc5r (melanocortin 5 receptor)
- Pomc (pro-opiomelanocortin-alpha)
- Syn3 (synapsin III)
- Bbs4 (Bardet-Biedl syndrome 4)
- Syn1 (synapsin I)
- Trpc2 (transient receptor potential cation channel, subfamily C, member 2)
- Tomt (transmembrane O-methyltransferase)
- Ophn1 (oligophrenin 1)
- Slitrk4 (SLIT and NTRK-like family, member 4)
- Gprasp2 (G protein-coupled receptor associated sorting protein 2)
- Cnr1 (cannabinoid receptor 1)
- Vmn2r65 (vomeronasal 2, receptor 65)
- Comt (catechol-O-methyltransferase)
- Gdi1 (GDP dissociation inhibitor 1)
- Cacna1b (calcium channel, voltage-dependent, N type, alpha 1B subunit)
- Bdnf (brain derived neurotrophic factor)
- Clic5 (chloride intracellular channel 5)
- Ciz1 (CDKN1A interacting zinc finger protein 1)
- Il6 (interleukin 6)
- Esr1 (estrogen receptor 1 (alpha))
- Dyrk1a (dual-specificity tyrosine phosphorylation regulated kinase 1a)
- Npy1r (neuropeptide Y receptor Y1)
- Nlgn4l (neuroligin 4-like)
- Fmr1 (fragile X messenger ribonucleoprotein 1)
- Lsamp (limbic system-associated membrane protein)
- Htt (huntingtin)
- Cdh2 (cadherin 2)
- Nr2e1 (nuclear receptor subfamily 2, group E, member 1)
- Tph2 (tryptophan hydroxylase 2)
- Adora2a (adenosine A2a receptor)
- Gng8 (guanine nucleotide binding protein (G protein), gamma 8)
- Cyp19a1 (cytochrome P450, family 19, subfamily a, polypeptide 1)
- Drd2 (dopamine receptor D2)
- Oxtr (oxytocin receptor)
- Nlgn1 (neuroligin 1)
- Esr2 (estrogen receptor 2 (beta))
- Hnmt (histamine N-methyltransferase)
- Oxt (oxytocin)
- Bbs1 (Bardet-Biedl syndrome 1)
- Nos1 (nitric oxide synthase 1, neuronal)
- Gcnt4 (glucosaminyl (N-acetyl) transferase 4, core 2 (beta-1,6-N-acetylglucosaminyltransferase))
- Grn (granulin)
- Zeb1 (zinc finger E-box binding homeobox 1)
- Kdm5c (lysine demethylase 5C)
- Myt1l (myelin transcription factor 1-like)
- Zic2 (zinc finger protein of the cerebellum 2)
- Maoa (monoamine oxidase A)
- Plau (plasminogen activator, urokinase)
- Syn2 (synapsin II)
- Hdac4 (histone deacetylase 4)
- Chst1 (carbohydrate sulfotransferase 1)
- Ptger1 (prostaglandin E receptor 1 (subtype EP1))
- Gtf2ird1 (general transcription factor II I repeat domain-containing 1)
- En2 (engrailed 2)
- Gria1 (glutamate receptor, ionotropic, AMPA1 (alpha 1))
- Htr1b (5-hydroxytryptamine (serotonin) receptor 1B)
- Lrrc7 (leucine rich repeat containing 7)
- Chst3 (carbohydrate sulfotransferase 3)
- Vmn2r53 (vomeronasal 2, receptor 53)
- Arx (aristaless related homeobox)
- Crebbp (CREB binding protein)

Exact source: MP:0021115
